Disease: pleomorphic adenoma
Species: Rattus norvegicus
Database: Rat Genome Database disease ontology annotations
Description: A gastrointestinal system benign neoplasm that is a located in the salivary glands.
Identifier: DOID:452
Synonyms: chondroid syringoma; chondroid syringomas; mixed salivary gland tumor; mixed tumor of the salivary gland; pleomorphic adenomas; pleomorphic salivary gland adenoma
Parent terms: is a gastrointestinal system benign neoplasm; is a adenoma; is a Salivary Gland Neoplasms; is a Complex and Mixed Neoplasms
Evidence codes: ISO sequence orthology

Genes annotated directly (1):
- Plag1 (PLAG1 zinc finger): ISO from CTD; ISO from OMIM; ISO PMID:10029085
